Organism: Xenopus tropicalis
Source: Gene Ontology annotations
Aspect: biological process
Evidence codes: IBA biological aspect of ancestor; IEA electronic annotation; ISS sequence or structural similarity

Genes annotated directly (1):
- rgn (regucalcin): acts upstream of or within, ISS

Genes annotated directly: acts upstream of or within, IEA (4):
cd40 ryr3 tnfrsf11a ryr1

Genes annotated directly: acts upstream of or within, IEA | involved in, IBA (4):
stim2 casr atp2c1 LOC101730384

Genes annotated directly: involved in, IBA (35):
inhbc slc8a1 stc1 dhrs7c stim1 LOC116406486 atp13a1 edn3 atp13a5l.2 atp13al cherp slc24a5 atp2a3 slc8a2 pth1r atp2c2 atp13a2 LOC100494846 slc8a3 stc2 slc24a1 slc24a4 LOC100487899 slc24a2 XB5937757
LOC100127794 tmem203 atp13a5l atp2a1 edn2 atp2a2 edn1 atp13a3 atp13a4 atp13a5

Further genes annotated to more specific terms (42):
tmco1, anxa6, micu1, herpud1, mcub, smdt1, cav3, LOC100487926, mcu, thada, trpc6, asph, sv2b, LOC100488346, kcnh1, pdzd8, cav1, slc35g1, calcb, cav3.2, selenok, tgm2, tmem64, trpc3, clcc1,
tmem165, trpc5, micu3, trpc4, XB5932841, trpc2, trpc1, micu2, tmem178a, atp2b1, atp2b3, atp2b2, mcur1, ccdc47, cav2, kcnk16, letm1

GO term: intracellular calcium ion homeostasis
A homeostatic process involved in the maintenance of a steady state level of calcium ions within a cell.
Identifier: GO:0006874
Synonyms: cellular calcium ion homeostasis
Parent terms: is a intracellular monoatomic cation homeostasis; is a calcium ion homeostasis
Child terms with annotated genes: Golgi calcium ion homeostasis (1); endoplasmic reticulum calcium ion homeostasis (8); regulation of cytosolic calcium ion concentration (22); mitochondrial calcium ion homeostasis (11)
